Organism: Homo sapiens
Source: DisGeNET, all sources
Class: Finding

Score 0.1 to 0.3 (51):
ACAN, COL2A1, SLC26A2, EVC, FGFR3, FLNA, GLI1, IHH, LFNG, NEU1, PTH1R, RMRP, TRAPPC2, SLC2A1, SRP54, TBX6, TRIP11, EIF2AK3, IFT140, CUL7, DLL3, OBSL1, ORC6, IFT172, IFT52,
SBDS, DYNC2LI1, DYM, DYNC2I1, KLHL7, WDR35, IFT80, WDR19, TRPV4, DDRGK1, EFL1, DYNC2H1, TTC21B, CCDC8, SLC10A7, HES7, DYNC2I2, KLC4, EVC2, DNAJC21, RIPPLY2, MESP2, CEP120, BMPER, ASXL1,
FREM2

Disease: Short thorax
UMLS: C0426789
